# GOBP_URATE_BIOSYNTHETIC_PROCESS

Organism: Mus musculus
Source: MSigDB 2026.2.Mm, GO biological process

urate biosynthetic process

Members (5):
- Prps1 (phosphoribosyl pyrophosphate synthetase 1)
- Spp1 (secreted phosphoprotein 1)
- Abcg2 (ATP binding cassette subfamily G member 2 (Junior blood group))
- Prps1l3 (phosphoribosyl pyrophosphate synthetase 1-like 3)
- Pnp (purine-nucleoside phosphorylase)

Exact source: GO:0034418
